Compound: COMPOUND 3 [PMID: 14640538]
Species: Homo sapiens
Database: DGIdb

Targets (4):
- CPM (carboxypeptidase M): inhibitor; GuideToPharmacology
- CPB1 (carboxypeptidase B1): inhibitor; GuideToPharmacology
- CPB2 (carboxypeptidase B2): inhibitor; GuideToPharmacology
- CPN1 (carboxypeptidase N subunit 1): inhibitor; GuideToPharmacology
